Increased Body Weight MP:0001260
Mus musculus, Enrichr library MGI Mammalian Phenotype Level 4 2024

Set type: genes associated with a phenotype
Resource: http://www.informatics.jax.org/

Genes (260):
Mfap2, Hsf2bp, Ank2, Pde3b, Bcam, Plppr5, Selenow, Oma1, Igsf1, Parvb, Tardbp, Slc5a2, Plac8, Enho, Celf4, Pyy, Gap43, Corin, Ace, Ddo, Acadvl, Gstp1, Trpc1, CRYZL2P-SEC16B, Drd2,
Stard5, Iapp, Nf1, Pnpla2, Ikbkb, Ttc9, Psat1, Tgm2, Fgl1, Ppm1l, Vegfb, Bag3, Pla2g10, Eps15, Tacr3, Tac2, Thra, Ces1g, Vcp, Dio1, Synj2, Esr1, Ttc21b, Agrp, Tub,
Rapgef3, Ppp1r12b, Brs3, Tmem18, Synm, Atp1a2, Bbs10, Clcn7, Ptgs2, Hprt1, Col2a1, Oprm1, Cbl, Epm2a, Bdnf, Myd88, Lztfl1, Pcsk1, Ntsr1, Pomc, Alppl2, Limk2, Itpr3, Plekha1, Htr2c,
Per2, Mc3r, Trim32, Trpv1, Npy1r, Inhba, Smg1, Tmem132b, Hr, Pnliprp1, Zbed6, Slc6a9, Brca1, Lmna, Gpc3, Neu2, Ryr1, Plxnb2, Ndufaf6, Ralgapa1, Ppara, Prep, Prkdc, Sqstm1, Adipoq,
Atxn2, Grb10, Mtus1, Slco2b1, Igfbp3, ARMCX5-GPRASP2, Ppt1, Calm1, Bbs2, Col1a1, Azgp1, Akr1b10, Igf2r, Rnf10, Icam1, Npy2r, Als2, Gpr12, Smarca2, Lhcgr, Grm8, Socs2, Txndc2, Nos2, Hfe,
Becn2, Fshr, Trp53inp1, Tnf, Peg3, Nucks1, Mecp2, Hint2, Atp8a1, Rnase1, Pik3c2g, Mir505, Gja8, Ffar2, Bbs9, Snap29, Hdac6, Il1r1, Slc47a1, Ppp1r3a, Klhdc2, Klf6, Pon3, Prdx5, Thbs3,
Fgf21, Ptger1, Stc2, C1qtnf9, Mir592, Wdr13, Ino80e, Lpl, Mthfd1, Kdm8, Cdkn2c, Csnk1g2, Pxylp1, Mc4r, Arnt2, Wdr45, Fmr1, Retnlb, Htr1b, Pank1, Tmod1, Tulp4, Cartpt, Dmd, Cacna1e,
Aga, Rdh16, Inpp1, Tlr5, Idua, Cdk4, Sptbn2, Ezh2, Fcrl2, Zc3h4, Selenom, Trarg1, Hnf4g, Gucy2c, Aff4, Mmp9, Il5, Csf2, Capn5, Clock, Hsd17b3, Cdkn1b, Snx5, Alms1, Gdf15,
Smad3, Adam17, a, F2r, Snrpn, Prmt7, Bbs7, Gcg, Trappc9, Lep, Mstn, Gnrhr, Nuak2, Cyp19a1, Acot13, Ahr, Shank3, Prdx3, Crh, Cer1, Pdgfd, Bloc1s6, Slc52a3, Gpr61, Csmd1,
Grn, Ccdc198, Lgals3, Cep19, Hrh1, Gck, Fas, Cldn12, Sgcb, Sprn, Zeb1, Cops4, Cdkn1a, Ankrd26, Lin9, Lepr, Esr2, Lta, Ncoa3, Ar, Cmklr2, Cspg4, B9d1, Bpnt2, Ube3a,
THUMPD3-AS1, Serpina12, Sim1, Cyp4x1, Mep1b, Nos3, Sost, Oca2, Snap25, Marveld2
